Organism: Homo sapiens
Source: Harmonizome dataset HuGE Navigator Gene-Phenotype Associations
Set type: phenotype
Association: gene-phenotype associations by automated GWAS curation
Measurement: genetic association by text-mining

Genes (16):
CDCA7, FBXO11, FCGR2A, KIF7, MBL2, MUC2, MUC5AC, MUC5B, SCN1B, SFTPD, SMAD2, SMAD4, SP3, TICRR, TLR4, TPPP

Gene set: Otitis Media with Effusion
